Organism: Homo sapiens
Source: Probes & Drugs

Targets (5):
- HTT (huntingtin): biochemical pActivity 5.0
- MAPT (microtubule associated protein tau): biochemical pActivity 4.4
- NPSR1 (neuropeptide S receptor 1): biochemical pActivity 7.1
- RAPGEF4 (Rap guanine nucleotide exchange factor 4): biochemical pActivity 5.92
- TDP1 (tyrosyl-DNA phosphodiesterase 1): biochemical pActivity 4.75

Compound: PD086034
